Organism: Homo sapiens
Source: Probes & Drugs

Targets (6):
- CYP1A2 (cytochrome P450 family 1 subfamily A member 2): biochemical pActivity 4.95
- CYP2C19 (cytochrome P450 family 2 subfamily C member 19): biochemical pActivity 5.05
- CYP2C9 (cytochrome P450 family 2 subfamily C member 9): biochemical pActivity 4.85
- CYP2D6 (cytochrome P450 family 2 subfamily D member 6 (gene/pseudogene)): biochemical pActivity 5.05
- CYP3A4 (cytochrome P450 family 3 subfamily A member 4): biochemical pActivity 6.1
- PTPN11 (protein tyrosine phosphatase non-receptor type 11): biochemical pActivity 6.4

Compound: PD226845
